Organism: Homo sapiens
Source: Probes & Drugs

Targets (5):
- ALDH1A1 (aldehyde dehydrogenase 1 family member A1): biochemical pActivity 4.4
- FTL (ferritin light chain): biochemical pActivity 4.5
- LMNA (lamin A/C): biochemical pActivity 4.45
- MAPT (microtubule associated protein tau): biochemical pActivity 4.72
- POLB (DNA polymerase beta): biochemical pActivity 4.9

Compound: WAY-381270
